# Prkab2

Organism: Mus musculus
Source: miEAA, miRTarBase mature

microRNAs (7):
mmu-miR-592-5p, mmu-miR-329-3p, mmu-miR-669n, mmu-miR-3057-3p, mmu-miR-362-3p, mmu-miR-466q, mmu-miR-669b-5p
